Organism: Homo sapiens
Source: Enrichr library Orphanet Augmented 2021
Set type: genes associated with a disease
Resource: http://www.orphadata.org/

Genes (107):
SNRPF, GEMIN7, BRIX1, MCTS1, TIMM8A, RPL26L1, PSMB1, MRPS7, EEF1E1, MRPL52, MRPS12, POLR3K, SNRPC, GTF2E2, MRPL36, POP5, MRPS17, MRPL21, NOP16, DUSP12, CHCHD1, SNRPD1, ERCC2, PDCD5, SNRPD3,
NIFK, NIP7, UQCC4, DTYMK, APTX, SNRPE, RPP30, DRG1, RPP40, LYAR, PPIH, MALSU1, TARS1, CENPW, POLR1C, MRM3, SNRPB2, XTBD1, PINX1, ELP6, BUB3, NXT1, SSBP1, MRPL16, RNF113A,
LSM5, TOMM5, UQCC6, NDUFAF2, BNIP1, ERCC3, MRPL22, TRIAP1, METTL5, LSM2, RPA3, ADSL, SS18L2, SNRPA1, MRM2, MPLKIP, EXOSC1, TIMM10, PDRG1, GTF2H5, PWP1, MRPL14, RABEPK, RAE1, NUDT1,
EXOSC7, LSM7, MRPL58, PSMA2, SNRPG, HAUS1, YARS2, NOL7, EIF3M, MRTO4, RPUSD2, SNRPD2, PDCD2, PSMA5, NUP37, RNASEH2A, SAAL1, SF3A3, PSMA4, ALKBH2, BOLA3, TOMM22, RAN, TRMT112, MAGOH,
MIS18A, CCDC167, TMA16, PDCD2L, TMEM223, MRPL11, NHP2

Gene list: Trichothiodystrophy ORPHA:33364
